GO term: regulation of establishment or maintenance of bipolar cell polarity regulating cell shape
Species: Nakaseomyces glabratus CBS 138
Database: Gene Ontology annotations
Description: Any process that modulates the frequency, rate or extent of establishment or maintenance of bipolar cell polarity regulating cell shape.
Identifier: GO:2000100
Parent terms: is a regulation of establishment or maintenance of bipolar cell polarity; is a regulation of establishment or maintenance of cell polarity regulating cell shape
Regulates: regulates establishment or maintenance of bipolar cell polarity regulating cell shape
Child terms with annotated genes: positive regulation of establishment or maintenance of bipolar cell polarity regulating cell shape (3)
Aspect: biological process
Evidence codes: IEA electronic annotation

Genes annotated directly: acts upstream of or within, IEA (4):
CAGL0K12606g, CAGL0G08822g, CAGL0C00517g, CBK1

Further genes annotated to more specific terms (2):
- CKA2 (casein kinase 2 catalytic subunit CKA2)
- CAGL0M10153g
